# regulation of pseudopodium assembly

Organism: Drosophila melanogaster
Source: Gene Ontology annotations
Aspect: biological process
Evidence codes: IEA electronic annotation

Any process that modulates the frequency, rate or extent of the assembly of pseudopodia.

Genes annotated directly: involved in, IEA (5):
- PpD5 (Protein phosphatase D5)
- Pp1-Y1 (Protein phosphatase 1, Y-linked 1)
- Pp1-Y2 (Protein phosphatase 1, Y-linked 2)
- PpN58A (Protein phosphatase N at 58A)
- PpD6 (Protein phosphatase D6)

Identifier: GO:0031272
Parent terms: is a regulation of plasma membrane bounded cell projection assembly
Regulates: regulates pseudopodium assembly
